Set: diencephalon
Species: Danio rerio
Database: FishEnrichr library Anatomy GeneRIF Predicted zscore
Set type: genes predicted for the term from their co-expression with genes already linked to it

Genes (20):
- pou3f2b (POU class 3 homeobox 2b)
- cdh2 (cadherin 2, type 1, N-cadherin (neuronal))
- ascl1b (achaete-scute family bHLH transcription factor 1b)
- gsk3ba (glycogen synthase kinase 3 beta, genome duplicate a)
- stmn2b (stathmin 2b)
- tfap2a (transcription factor AP-2 alpha)
- dpysl3 (dihydropyrimidinase like 3)
- nr2f1a (nuclear receptor subfamily 2, group F, member 1a)
- dmbx1a (diencephalon/mesencephalon homeobox 1a)
- gap43 (growth associated protein 43)
- pax6b (paired box 6b)
- epha4a (eph receptor A4a)
- six3b (SIX homeobox 3b)
- dla (deltaA)
- tet3 (tet methylcytosine dioxygenase 3)
- nr2e1 (nuclear receptor subfamily 2, group E, member 1)
- mab21l1 (mab-21-like 1)
- otx2b (orthodenticle homeobox 2b)
- bhlhe22 (basic helix-loop-helix family, member e22)
- arxa (aristaless related homeobox a)
